Organism: Homo sapiens
Source: Harmonizome dataset HPO Gene-Disease Associations
Set type: phenotype
Association: gene-phenotype associations by mapping disease genes to disease phenotypes
Measurement: association by data aggregation

Genes (7):
ACVRL1 AGGF1 COL3A1 ENG GDF2 RASA1 SMAD4

Gene list: peripheral arteriovenous fistula
Link: http://compbio.charite.de/hpoweb/showterm?id=HP:0100784
